GO term: VCP-NSFL1C complex
Species: Macaca mulatta
Database: Gene Ontology annotations
Description: A protein complex between the ATPase VCP (p97) and its cofactor p47 (NSFL1C). In human, the protein complex consists of one homotrimer of NSFL1C/p47 per homohexamer of VCP/p97.
Identifier: GO:1990730
Synonyms: p97-p47 complex
Parent terms: is a protein-containing complex; part of cytoplasm
Aspect: cellular component
Evidence codes: IBA biological aspect of ancestor; IEA electronic annotation

Genes annotated directly (2):
- NSFL1C (NSFL1 cofactor): part of, IEA; IBA
- VCP (valosin containing protein): part of, IEA
